Organism: Homo sapiens
Source: Harmonizome dataset Roadmap Epigenomics Cell and Tissue Gene Expression Profiles
Set type: cell type or tissue
Association: gene-cell type or tissue associations by differential expression of gene across cell types and tissues
Measurement: gene expression by RNA-seq

High expression (451):
CLDN15 SCN11A LRRC66 CHST5 GATC TKFC PLEKHJ1 SOD1 KCNE3 DDTL TUFM AKR7A3 SLC35G1 MLEC GOLM1 CBR1 GSTM4 GMDS CES2 DNPH1 DHRS4 SLC37A1 SLC12A2 PRPH PRR13
TMEM253 SLC25A5 GNA11 DDT GSKIP DHRS4L2 BCL2L15 ERP29 TNFRSF11A FAHD1 COA3 FUT4 SULT1A4 PSME2 CHCHD2 RPIA C9orf152 PLCB3 COX6A1 TLCD2 TTC36 PLGRKT TMX2 SLC39A4 HSD11B2
NDUFC2-KCTD14 LGALS4 SULT1A3 STRA13 NPC1L1 PARP3 ETV7 AXDND1 PDSS1 MGAT4B LTK KHK GSDMB CASP7 PRELID2 CHRM4 DHRS11 ANPEP SERPINB6 TMC5 SH2D6 ADTRP SNORC CC2D1A REEP6
PPP1R16A PLIN1 CNDP2 EEF1B2 GFUS SMPD3 RBKS ECHS1 KRTCAP3 BRI3BP DGAT1 MRM1 TNFSF13 NBL1 BEST4 BPNT1 TPD52 SACK1E MOCS1 SLC39A7 HKDC1 BAK1 SLC2A5 CMAS NAPRT
DQX1 CISD3 CFD DNASE1 DDRGK1 CLDN7 POC1B-GALNT4 GALNT4 GSR SURF6 QNG1 SHMT1 LMAN2 ARHGDIG NAALADL1 ASB13 LINC03040 TXN2 BAIAP2L2 SLC50A1 ZBTB7B CALML4 TM9SF3 ZNF511 HEBP1
ACTL10 PSMB8 SDCBP2 CYB561 ATP1A1 FAABTP PCK2 SLC27A4 LPCAT4 GPR35 TMEM208 MMAB AFG3L2 ABHD11 STX10 RHBDL1 MTTP MAP2K2 PLS1 ELAPOR1 ISOC2 SPHK2 MTCH2 B3GNT8 RASL11A
TIMM13 BRCC3 XKR9 TRPM4 SLC7A9 TNFSF12-TNFSF13 SF3B5 ACSS2 PCYT2 RSPH1 AMN EPHA10 TST TPRN TMEM250 IRAK1 RER1 SLC25A15 ALG5 ADA LRRC45 APH1A DUOX2 SLC67A1 EEF2
COX8A SLC5A11 PCSK5 GALK2 EIF3K C6orf47 TMEM183A CMTM4 ELL3 NDUFC2 ESRRA BCAP31 ACE TMCO1 P4HB CASP6 IQCE TMEM236 TTC38 SPTLC2 CDHR2 RETSAT PSMB9 UNC5CL SURF4
SEC11C SUCLG1 TMEM101 CCDC47 NHERF1 SPDEF CARMIL1 AGPAT2 TAC3 ADCK5 FUOM SLC25A6 HIBCH HSD3B7 TMCO4 RAPGEFL1 MRPL12 CES3 IHH F12 PLPP2 SLC35D2 COXFA4L3 DNAJA3 PIWIL4
TMEM54 TMEM229B ALDH16A1 IL17RE IDH2 BDH1 FCGBP DCTPP1 ATP8B1 ITPKA SLCO2A1 GLYCTK TMEM106C ETS2 SLC44A4 APOLD1 PDXDC1 GPD1 MYO7B PGAP3 PDIA3 ARPC4 GIPC2 CYSTM1 CRELD2
C2 PYY LAP3 CMBL ADRA2A SEMA3G PDPK1 EHHADH EFHD2 ME2 AQP11 SFT2D1 AKR1C3 SPCS1 EPHB2 PSMB10 FRAT2 IL15RA TM9SF2 RAB20 KIAA2013 VILL PPIB VDR AGMAT
SLC39A5 GCNT1 PYCARD ASL UBAC2 PDIA2 BIK CTH HSD17B11 THEM6 ALKBH7 CANT1 NHLRC1 SLC44A3 OAT SFXN4 ADM2 CILP TSPAN15 DDX54 TAP1 ADIPOR2 SESN2 SULT1A2 EPCAM
MON1A MGAM ACOT11 MVP NOXO1 PSME1 HLA-A SYP LENG9 SLC1A1 SLC35C1 CRACR2B PEX26 HDHD3 TMEM25 ANXA4 PPIA C1QTNF12 FCGRT FAM3C ADAP1 MUC3A PTPRB CYB5A SYT15
ACADS MGST2 CA13 STK39 NDUFS3 GGCT MST1 TMEM62 C8G FBXL6 PHETA1 PTGR1 SH3BGRL2 TP53I3 FAAH YBX2 SGK2 MANSC1 NCLN MTG1 ANO10 AKR1A1 CLDN23 ACSL5 LMTK1
KCNQ1 AP1S1 FANCF ATP5PB SLC67A2 COMTD1 CIB1 TMEM144 PPARGC1B LSM7 TIPE1 VPREB3 MTMR11 COX4I1 SLC33A2 SRPRB PBLD MAIP1 MAPK13 EMC10 AVIL RAB15 TOR3A DGKQ HOOK2
KRT8 NAT1 ITPA CPS1 CYBRD1 GALM ACY1 CORO2A RGMB SMARCD2 GRAMD4 ALG14 HYAL2 HACL2 LLGL2 VSIG10 ACOT4 CPT2 RAB11FIP4 CYB561D2 GRAMD1B ENPP2 TMPRSS3 FUT8 PLD1
COX19 SDF4 SPCS2 GRTP1 SLC35A3 IVD COASY CRYL1 ACSF3 HTATIP2 KBTBD11 COX7C DNPEP SLC67A1-AS CCL28 CEBPG SDHAF1 GAK PEPD TLDC2 NUCB1 DEPTOR SCG2 PEBP1 FSAF1
NAGS TDRD7 TMC4 QARS CKMT1A TNIP2 OSBPL7 CDS1 LACTB2 GUCD1 GALC GPR160 EPHX2 IFI35 ATP5F1A SHBG SLC25A20 HDHD5 AAMP ELOVL7 TDP2 GALNT15 TOMM22 APRT ELMO3
MROH6

Low expression (716):
CLHC1, SAXO2, TEX14, SUMO4, ZNF529, GRIK1-AS2, EFCAB12, TUT4, TCTN1, EDA2R, KLHL5, ZBTB25, CFAP210, WDR26, IKZF4, ELMO2, PTPDC1, IQUB, CEP85L, SENP5, HSPBAP1, SEC61A2, CFAP251, NUDT17, KLC3,
ZNF419, ALG1L1P, SPIN2A, IKZF2, RICTOR, DDHD1, SLC71A3P, S100PBP, WDPCP, LRCH3, CAPRIN2, CCDC88A, ZSCAN21, RHCE, CCDC81, CCDC148, C8orf44, ZNF496, L3HYPDH, PPIL3, C6orf163, ZNF449, MAK, DLEU2L, ASB16-AS1,
CNOT4, THAP6, PGBD1, LRGUK, KIAA1586, VPS8, PHTF2, CHORDC1, BICD2, SLF2, DNAI7, NPHP3, VWA3A, CFAP418, MTRNR2L8, BRAF, ANKAR, ERCC3, ZNF569, FAHD2B, ZNF26, RNF216, GPR135, EIF4ENIF1, EBLN2,
AANAT, ANKRD36, KCTD6, BBS9, CPLANE1, BRD10, PAPOLG, PRR4, ATG14, ZNF382, MOSPD1, ZNF77, TPTE, SACS, FAM161A, ZNF461, ZNF805, GAPVD1, HEATR6, HECTD4, PPP2R2D, ZNF7, PIAS3, FBXL13, RGS20,
ZNF555, MLF1, TTC21A, LINS1, ZNF451, ZNF571, SLC2A11, ZSWIM6, ZFP82, LRRC37A3, HOMER1, ZNF84, DCUN1D4, RAB2B, FAM53C, IQCH, RAD52, TCTN2, AK8, ARMCX6, CEP170, DNAI3, PHF21A, C22orf23, TMEM81,
TTC21B, DTNB, NBPF3, CARF, PTAR1, STRADA, AURKC, ZNF275, PJVK, MYO16, PHC1, CFAP57, AGBL3, FBXO15, LRRC46, LRRC37A, DNAH12, BBOF1, PHAF1, BGLAP, KPNA1, AMZ2, CIBAR1, HACE1, FAM227B,
VEPH1, ZNF567, TSC1, INPP4A, ATXN2, LINC01590, CHIC1, EMSY, SAMTOR, ZBTB10, CFAP96, ARK2N, SLC36A4, GID4, RABL2A, KCNMB3, NAA16, RUFY2, PSTK, EP400P1, ZNF713, NANOS1, CCDC28B, EDRF1, NFE2,
MSANTD2, SETD6, TEX12, LINC02210, HERPUD2, DRC9, PIH1D2, FAM120C, ZMYM5, SPEF1, ZNF10, HSDL2-AS1, SRSF12, ARSG, ZSCAN9, TMSB4XP4, RP9, REV1, STX2, BTF3L4, RBM4B, ZNF615, C8orf58, TRPC1, SPART-AS1,
DZANK1, NPAS1, CBFB, ZNF345, EFCAB8, ZNF433, HINFP, TBC1D19, LRP2BP, COQ10A, CCDC30, KEL, IFT46, PABIR3, GPR75, COMMD9, TMEM120B, PPP4R4, SP4, ASB3, STK36, NPHP1, CHD6, SRPK2, C1QTNF6,
MRNIP, RSPH4A, KATNAL1, TRIM33, ZFP1, ULK4P3, WDR35, RCBTB1, UNC119, SHPRH, ZNF354B, APLF, KHDC4, TCEANC, ZNF527, ZNF398, LRIT3, IKZF5, ZDBF2, FER, ATM, GAMT, HBG2, MATN1, ZNF624,
C16orf46, LRRC39, NKIRAS1, IFT56, MYO9A, NBPF11, LETM2, GNRH1, NEK11, PRMT9, TSTD2, EFCAB7, SEPTIN7P9, KIAA1328, LRRC23, CCDC66, ZNF225, RABGAP1, L3MBTL1, ZNF543, SLC30A3, WDR19, DMTF1, TSNAXIP1, PGBD3,
TAS2R19, C21orf91, MTMR9, RWDD2A, RAB40AL, POLN, KIF27, ZNF211, USP6, AHI1, TAS2R14, DDX24, TAF10, KATNAL2, DNLZ, UBN2, RAPGEF2, PIKFYVE, PNLDC1, ASAP1, CLEC2D, ST7-OT4, BTRC, WIPI2, ZSCAN30,
SLC35E3, ERCC1, ICA1L, SAXO4, RIC1, ZNF583, ZNF70, RBM48, GOLGA6L10, NBPF14, PHTF1, KANSL1L, KLF12, HSPA1L, ZNF782, ZKSCAN3, ZBTB37, CEP19, ZNF778, MINDY2, DDX55, SYCE2, USP37, CCL27, AGO3,
DCUN1D2, DNAJC24, ARL17A, ZNF611, EPG5, SPACDR, ZNF133, YBEY, TNRC6A, MOB1B, ZNF585A, LONRF1, TRIM23, MYCBPAP, DRC2, ZC3H6, USP51, DENND5A, RO60, CCDC183, MBD5, AGK, DUSP28, HIPK1, TBX19,
COA1, MTHFD2L, NT5DC3, TM4SF19, PTPN13, MYLK3, SLC38A6, TRIM13, CENATAC, TNFSF4, DCAF4L1, ERCC4, ARMC8, SPATA7, SHLD2P1, DNAH7, ACAD11, TTBK2, TTLL9, POGZ, INTS6L, CDHR1, PHF20L1, MLLT10, ZNF684,
ZNF566, WNK1, SLC9A5, ZNF284, CLMB, CDK13, ZKSCAN2, GAL3ST4, CCNB3, CSNK2A2, ST7L, ZNF846, ZNF280C, CCDC180, OSBPL9, MAPK1IP1L, AASDHPPT, HSF2, CSPP1, EDARADD, EXOG, ARIH1, PPP4R1L, KYAT1, LRRC37A2,
KCNE5, CCDC157, NPIPB7, MICU3, GNMT, EFCAB6, EPOR, DZIP1L, ZNF79, ZNF726, WWC2, CRABP2, NFX1, FTO, SS18, CHST10, ZNF317, PRSS53, ZNF177, ANKLE1, BCAS3, RALGAPA1, ZFX, GIT2, INE1,
PRH2, CRB1, TMEM67, ZNF236, ZBTB34, TSC22D2, LMLN, ANGEL2, CDKL5, ARMH4, CFAP58, MPL, PIK3C3, RDH16, SKIDA1, STPG2, PLEKHG2, PCNX4, GLCCI1, YY1AP1, FGD6, INTS6, ZNF185, TSEN2, MDH1B,
C10orf88, HOOK3, ODAD1, ZSCAN32, PPP2R3A, HELZ, FHIP2A, RNF111, NBPF15, CCDC74B, ZNF732, ZNF641, PTCH2, NR2C1, CFAP53, RAPGEF6, NUFIP1, QKI, ZSCAN22, AP3M2, CNIH3, MSS51, MYL11, WDFY2, ZNF304,
ZNF891, CCDC144CP, SLC38A9, ATXN7, PYROXD2, C2orf42, ZMAT3, SNAP47, SLC49A4, CIMAP3, ZNF235, ARHGEF33, CFAP69, NXPH4, ZFP90, DPH6, ARIH2, TAB3, ZNF484, ORC3, TMEM116, RANBP9, CASTOR2, RLIG1, PRR3,
IQCC, C16orf96, DNAI4, ANKRD40, TRPS1, USP32, ADAMTS6, ADAM11, CAVIN4, GNAS, C9orf43, BCLAF3, DNAL1, ELOA, MAP6D1, TAF1A, VIRMA, ZNF19, GRIN3B, EFHC1, RIMKLB, METTL16, KRABD4, SOX12, EPM2AIP1,
ZNF474, GUCA1B, METTL6, TRMT10B, NBPF9, ZFYVE16, ZNF333, ALKBH6, ZNF709, ADAM32, THAP2, ZNF549, SUPT3H, SNAPC3, TXNRD3, CFAP61, UHRF2, ZNF169, NIN, FKBP14, SNX25, FRS2, ZNF90, EIF2AK4, RIBC1,
FNBP4, CNGA4, ZNF354C, TMEM131L, GPATCH2L, MTMR1, IL1RAP, ZNF879, DHX57, RAB11FIP2, ZNF490, ZNF329, RGPD4, IFT122, OPRL1, BCAS4, DYNC2H1, PIERCE1, SPIN3, ACBD6, UBAP1L, ZBTB49, POLI, TECTA, TP53INP1,
NT5C2, ZNF175, HSDL1, ADAM20, ARMC2, MROH8, ZNF613, RDX, WDR27, ZC2HC1A, NAA25, ZNF34, EFHB, MGA, MYO18B, OBSCN-AS1, FSIP1, TBC1D3P2, ZNF570, GGA2, ERCC6, TMEM185A, HHIPL2, CORIN, PTPN4,
ANKRD26, RNF2, DNAJC16, RNMT, SCAF8, ZSWIM1, UBE2G1, TAF1L, REPS1, CSRNP2, HES7, MGARP, FAM216A, GXYLT2, ZNF346, CRHR1, DNAJC27, UBAP2L, UBE3D, TOGARAM1, SUPT20H, KCTD7, SGTB, KIF6, ZNF174,
TAF7L, CRPPA, TRDMT1, LRRC69, SLC26A7, PORCN, ZBTB21, MEIOC, TAS2R5, HECTD2, MPP4, ZNF585B, BMPR1B, RILPL1, DRC10, B3GLCT, ZNF134, SLC25A14, STRN3, KDM5A, GOLGA6L9, MOK, ZBED5, VMA21, TEKT3,
SPIRE1, LDB1, KRT10, USPL1, ODAD3, CLDND2, WDR91, CRYGS, ZKSCAN8, AKR1B1, C11orf65, ANKRD6, ALDH8A1, ZNF546, ZFP28, OGFRL1, NCKAP5L, NKTR, KPNA5, ARPP19, TEX10, GZF1, ZNF154, PPHLN1, SLFN12,
TYW5, CEP63, CEP295, HEATR4, CATSPERE, OSBPL8, PBX3, TMCC1, TRMT44, NBPF12, RNPC3, GLB1L, CLTCL1, ATRIP, CYSRT1, ST8SIA1, ZNF510, UXS1, ZNF426, BRWD1, CAPN14, MAP3K7, MYBL1, TAMM41, FAM220A,
MTR, MAPK15, BBX, CCT6B, CX3CR1, ATP5F1EP2, ZNF425, PIAS1, DCBLD2, AP4S1, TTI1, ATXN3, INTS4, ARID3A, OPN3, ARL10

Gene list: Small_Intestine
The part of the intestine that lies between the stomach and colon, consists of duodenum, jejunum, and ileum, secretes digestive enzymes, and is the chief site of the absorption of digested nutrients. The proximal portion of the intestine. (BRENDA Tissue and Enzyme Source Ontology, BTO_0000651)
